Gene set: MP:0004992 increased bone resorption
Species: Mus musculus
Database: Enrichr library MGI Mammalian Phenotype 2017
Set type: genes associated with a phenotype

Genes (27):
- Alpl (alkaline phosphatase, liver/bone/kidney)
- Bmal1 (basic helix-loop-helix ARNT like 1)
- Cebpb (CCAAT/enhancer binding protein beta)
- Ciita (class II transactivator)
- Cldn18 (claudin 18)
- Cnot3 (CCR4-NOT transcription complex, subunit 3)
- Col1a1 (collagen, type I, alpha 1)
- Cyp19a1 (cytochrome P450, family 19, subfamily a, polypeptide 1)
- Fosl2 (fos-like antigen 2)
- Gnptab (N-acetylglucosamine-1-phosphate transferase, alpha and beta subunits)
- Gsk3b (glycogen synthase kinase 3 beta)
- Iapp (islet amyloid polypeptide)
- Il1b (interleukin 1 beta)
- Inpp4b (inositol polyphosphate-4-phosphatase, type II)
- Lif (leukemia inhibitory factor)
- Ncoa1 (nuclear receptor coactivator 1)
- Nlrp3 (NLR family, pyrin domain containing 3)
- Notch2 (notch 2)
- Ppard (peroxisome proliferator activator receptor delta)
- Scube3 (signal peptide, CUB domain, EGF-like 3)
- Sfrp4 (secreted frizzled-related protein 4)
- Spon1 (spondin 1, (f-spondin) extracellular matrix protein)
- Stat1 (signal transducer and activator of transcription 1)
- Tmem178 (transmembrane protein 178)
- Tob2 (transducer of ERBB2, 2)
- Usp1 (ubiquitin specific peptidase 1)
- Wwox (WW domain-containing oxidoreductase)
